U box domain
Homo sapiens, Harmonizome dataset InterPro Predicted Protein Domain Annotations

Link: https://www.ebi.ac.uk/interpro/entry/IPR003613
Set type: protein domain
Association: protein-protein domain associations by sequence similarity to domain signatures
Measurement: association by computational motif search

Genes (7):
- PPIL2 (peptidylprolyl isomerase like 2)
- PRPF19 (pre-mRNA processing factor 19)
- STUB1 (STIP1 homology and U-box containing protein 1)
- UBE4A (ubiquitination factor E4A)
- UBE4B (ubiquitination factor E4B)
- UBOX5 (U-box domain containing 5)
- WDSUB1 (WD repeat, sterile alpha motif and U-box domain containing 1)
